TIPRL
Homo sapiens, miEAA, miRTarBase mature

microRNAs (32):
hsa-miR-138-1-3p, hsa-miR-26b-5p, hsa-miR-29c-3p, hsa-miR-3174, hsa-miR-329-3p, hsa-miR-3618, hsa-miR-362-3p, hsa-miR-3928-5p, hsa-miR-3941, hsa-miR-4423-5p, hsa-miR-4652-3p, hsa-miR-4711-3p, hsa-miR-4742-3p, hsa-miR-4743-3p, hsa-miR-4789-5p, hsa-miR-496, hsa-miR-5003-3p, hsa-miR-5003-5p, hsa-miR-574-5p, hsa-miR-587, hsa-miR-603, hsa-miR-627-3p, hsa-miR-6501-5p, hsa-miR-654-3p, hsa-miR-676-3p,
hsa-miR-6806-3p, hsa-miR-6867-5p, hsa-miR-6888-3p, hsa-miR-744-3p, hsa-miR-8485, hsa-miR-921, hsa-miR-934
